CINALUKAST
Homo sapiens, Probes & Drugs

Targets (15):
- ADORA3 (adenosine A3 receptor): biochemical pActivity 4.86
- ADRB1 (adrenoceptor beta 1): biochemical pActivity 4.85
- ALDH1A1 (aldehyde dehydrogenase 1 family member A1): biochemical pActivity 4.95
- CYP3A4 (cytochrome P450 family 3 subfamily A member 4): biochemical pActivity 5.2
- CYSLTR1 (cysteinyl leukotriene receptor 1): antagonist; biochemical pActivity 8.19
- HPGD (15-hydroxyprostaglandin dehydrogenase): biochemical pActivity 4.65
- HSD17B10 (hydroxysteroid 17-beta dehydrogenase 10): biochemical pActivity 4.75
- KDM4E (lysine demethylase 4E): biochemical pActivity 4.6
- KMT2A (lysine methyltransferase 2A): biochemical pActivity 5.0
- MAPT (microtubule associated protein tau): biochemical pActivity 4.6
- MEN1 (menin 1): biochemical pActivity 5.0
- PTGS1 (prostaglandin-endoperoxide synthase 1): biochemical pActivity 4.58
- RORC (RAR related orphan receptor C): biochemical pActivity 4.45
- SMN1 (survival of motor neuron 1, telomeric): biochemical pActivity 4.85
- TP53 (tumor protein p53): biochemical pActivity 4.7
